# Amyloidosis AA

Organism: Homo sapiens
Source: Enrichr library Rare Diseases GeneRIF Gene Lists
Set type: genes associated with a disease
Resource: https://www.ncbi.nlm.nih.gov/gene/about-generif

Genes (37):
SAA4 FGB TTR PRNP SAA@ MEFV AGT DHCR24 HLA-DRB1 SAA2 A2M SAA1 APP IL6 MBL2 B2M PYCARD NLRP12 CST3 ACTG1 CRP AGER SYK NLRP3 NFKB1
TNFRSF1A GCSAM APCS TGFB1 STAT3 IL1B MFGE8 MAZ APOA1 TNF MVK LECT2
